Organism: Homo sapiens
Source: DSigDB
Evidence: approved drug, ChEMBL activity

Targets (1):
- NFE2L2 (NFE2 like bZIP transcription factor 2): Potency 326.4 nM

Compound: Hydrocortisone sodium succinate
